Organism: Mus musculus
Source: Alliance of Genome Resources disease annotations
Evidence codes: IEA electronic annotation

Associated genes (5):
- Pex10: implicated via orthology, IEA based on Pex10 (Dme)
- Pex13: implicated via orthology, IEA based on PEX13 (Sce), Pex13 (Dme)
- Pex2: implicated via orthology, IEA based on Pex2 (Dme)
- Pex6: implicated via orthology, IEA based on Pex6 (Rno)
- Phyh (phytanoyl-CoA hydroxylase): implicated via orthology, IEA based on PHYH (Hsa)

Further genes annotated to more specific terms (44):
- 4930544G11Rik (RIKEN cDNA 4930544G11 gene)
- Abcd1 (ATP-binding cassette, sub-family D member 1)
- Abcd2 (ATP-binding cassette, sub-family D member 2)
- Abcd3 (ATP-binding cassette, sub-family D member 3)
- Acbd5 (acyl-Coenzyme A binding domain containing 5)
- Acox1 (acyl-Coenzyme A oxidase 1, palmitoyl)
- Acox2 (acyl-Coenzyme A oxidase 2, branched chain)
- Acsbg1 (acyl-CoA synthetase bubblegum family member 1)
- Acsbg2 (acyl-CoA synthetase bubblegum family member 2)
- Acsbg3 (acyl-CoA synthetase bubblegum family member 3)
- Agps (alkylglycerone phosphate synthase)
- Amacr (alpha-methylacyl-CoA racemase)
- Cat (catalase)
- Crp (C-reactive protein, pentraxin-related)
- Elovl1 (ELOVL fatty acid elongase 1)
- Elovl7 (ELOVL fatty acid elongase 7)
- Far1 (fatty acyl CoA reductase 1)
- Gnpat (glyceronephosphate O-acyltransferase)
- Hsd17b4 (hydroxysteroid (17-beta) dehydrogenase 4)
- Il2 (interleukin 2)
- Mmp10 (matrix metallopeptidase 10)
- Mmp2 (matrix metallopeptidase 2)
- Mmp9 (matrix metallopeptidase 9)
- Mvk (mevalonate kinase)
- Ndrg1 (N-myc downstream regulated gene 1)
- Nr5a1 (nuclear receptor subfamily 5, group A, member 1)
- Pex1
- Pex11b
- Pex12
- Pex14
- Pex16
- Pex19
- Pex26
- Pex3
- Pex5
- Pex5l
- Pex7
- Rhoa (ras homolog family member A)
- Rhob (ras homolog family member B)
- Rhoc (ras homolog family member C)
- Scp2 (sterol carrier protein 2, liver)
- Sugct (succinyl-CoA glutarate-CoA transferase)
- Timp1 (tissue inhibitor of metalloproteinase 1)
- Tnf (tumor necrosis factor)

Disease: peroxisomal disease
An inherited metabolic disorder that involves peroxisome malfunction.
Identifier: DOID:906
Synonyms: General Peroxisomal Dysfunction; general peroxisomal dysfunctions; Multiple Peroxisomal Dysfunction; Multiple Peroxisomal Dysfunctions; Peroxisomal Disorder; Peroxisomal Disorders
Parent terms: is a inherited metabolic disorder
Child terms with annotated genes: mevalonic aciduria (3); peroxisomal acyl-CoA oxidase deficiency (1); alpha-methylacyl-CoA racemase deficiency (1); Mitchell syndrome (2); peroxisomal biogenesis disorder (24); retinal dystrophy with leukodystrophy (1); D-bifunctional protein deficiency (1); congenital bile acid synthesis defect 4 (1); glutaric acidemia type 3 (1); Refsum disease (3); adrenoleukodystrophy (14); rhizomelic chondrodysplasia punctata (5); acatalasia (1)
